Organism: Homo sapiens
Source: Enrichr library BioPlanet 2019
Set type: genes taking part in a curated pathway
Resource: https://tripod.nih.gov/bioplanet/

Genes (17):
DPM2, PIGA, PIGB, PIGC, PIGF, PIGG, PIGH, PIGL, PIGM, PIGN, PIGO, PIGP, PIGQ, PIGV, PIGW, PIGX, SEMA6D

Set: Glycosylphosphatidylinositol (GPI) biosynthesis
